Organism: Saccharomyces cerevisiae S288C
Source: Gene Ontology annotations
Aspect: biological process
Evidence codes: IBA biological aspect of ancestor; IDA direct assay; IEA electronic annotation; IGI genetic interaction; IMP mutant phenotype; RCA reviewed computational analysis

Genes annotated directly (7):
- HIS1 (ATP phosphoribosyltransferase): involved in, IMP PMID:14190241; IEA; IBA; RCA
- HIS4 (trifunctional histidinol dehydrogenase/phosphoribosyl-AMP cyclohydrolase/phosphoribosyl-ATP diphosphatase): involved in, IMP PMID:14190241; IMP PMID:5919326; IEA; IBA; 1 more
- HIS3 (imidazoleglycerol-phosphate dehydratase HIS3): involved in, IMP PMID:14190241; IDA PMID:341150; IEA; IBA; 1 more
- HIS2 (histidinol-phosphatase): involved in, IMP PMID:14190241; IEA; IBA; RCA
- HIS5 (histidinol-phosphate transaminase): involved in, IMP PMID:14190241; IEA; RCA
- HIS7 (imidazoleglycerol-phosphate synthase): involved in, IMP PMID:14190241; IEA; RCA
- HIS6 (1-(5-phosphoribosyl)-5- ((5-phosphoribosylamino)methylideneamino)imidazole-4-carboxamide isomerase HIS6): involved in, IMP PMID:14190241; IGI with UniProtKB:P10371 PMID:9332345; IMP PMID:9332345; IEA; 2 more

GO term: L-histidine biosynthetic process
The chemical reactions and pathways resulting in the formation of L-histidine, 2-amino-3-(1H-imidazol-4-yl)propanoic acid.
Identifier: GO:0000105
Synonyms: histidine anabolism; histidine biosynthesis; histidine formation; histidine synthesis
Parent terms: is a amino acid biosynthetic process; is a aromatic amino acid biosynthetic process; is a imidazole-containing compound metabolic process; is a proteinogenic amino acid biosynthetic process
